# intermediate filament bundle assembly (GO:0045110)

Organism: Homo sapiens
Source: miEAA, GO Annotations indirect mature

microRNAs (45):
- hsa-miR-1199-5p
- hsa-miR-122-5p
- hsa-miR-124-3p
- hsa-miR-148b-3p
- hsa-miR-186-5p
- hsa-miR-193b-3p
- hsa-miR-19a-5p
- hsa-miR-19b-1-5p
- hsa-miR-19b-2-5p
- hsa-miR-222-3p
- hsa-miR-26b-5p
- hsa-miR-342-3p
- hsa-miR-34a-5p
- hsa-miR-371a-5p
- hsa-miR-371b-5p
- hsa-miR-372-5p
- hsa-miR-373-5p
- hsa-miR-377-3p
- hsa-miR-3921
- hsa-miR-3939
- hsa-miR-3973
- hsa-miR-4264
- hsa-miR-4303
- hsa-miR-4328
- hsa-miR-4468
- hsa-miR-4643
- hsa-miR-4650-5p
- hsa-miR-4653-5p
- hsa-miR-4690-5p
- hsa-miR-4749-3p
- hsa-miR-4797-3p
- hsa-miR-483-3p
- hsa-miR-520g-3p
- hsa-miR-520h
- hsa-miR-5589-3p
- hsa-miR-593-5p
- hsa-miR-605-3p
- hsa-miR-616-5p
- hsa-miR-6736-3p
- hsa-miR-6751-3p
- hsa-miR-6780a-3p
- hsa-miR-6892-3p
- hsa-miR-744-5p
- hsa-miR-767-5p
- hsa-miR-8485
